Organism: Homo sapiens
Source: ChEA3 tissue library, all tissues
Content: genes co-expressed with the factor in samples of this tissue

Co-expressed genes (300):
KRT5, DSG3, SFN, IL20RB, KRT17, PKP1, IRF6, GJB3, TCF23, CDH3, SERPINB5, GJB5, FGFBP1, ADGRF4, GPR87, OLA1P2, AC073065.3, AP006285.1, AP006285.2, ZBTB8B, C2orf92, ZNF713, PROM2, TNS4, TRIM73,
TP63, F2RL3, GJB2, YWHAQP5, KRT6A, USHBP1, ODAPH, TSLIG3C, S100A14, FAM221A, RP11-307A17.2, SACK1F, CTC-281F24.3, PTHLH, PERP, C6orf141, MYCBPAP, CA5A, ANXA8, ZBTB25, CEACAM22P, ZNF99, OPRD1, ZNF793, RP11-208P4.1,
LAMB3, KLC3, CTD-2521M24.4, ADGRD2, KRT14, MORN3, CYP3A43, C1orf167, IQANK1, COL17A1, CMB9-22P13.1, MCF2L2, SH2D3A, ZBTB8A, PKD1L2, AC016712.1, AP4S1, OR7D2, SDC1, RP11-15G8.1, TMEM105, ZNF556, ANXA8L1, TMEM266, C2orf81,
CATSPERG, RP11-566K19.12, IFT22, SMIM31, TRIM29, STRC, ZNF674, C6orf132, PNLIPRP3, STAP2, FBXO27, P2RX5-TAX1BP3, ABHD1, IDO2, ZNF716, RP11-2I17.1, FAT2, HCAR1, ZNF665, NIPAL1, RP11-624J6.2, PRSS27, CATIP, PPP5D1P, CFAP97D1,
KB-1980E6.2, MTFMT, TLCD2, GBP6, CCNB3P1, HAP1, NPFFR1, TMPRSS11BNL, HERC2P5, MANSC1, VSIG1, TMC7, RP5-1000K24.2, GJB4, BNIP3P28, C5AR2, AL354828.2, GABPB2, KCNG4, STPG1, SLC36A2, PDE6A, AC110926.4, LRRC36, RP11-515E23.1,
SLC25A16, ADRA1A, ZNF829, SPRYD4, IZUMO2, KCTD19, AC012454.4, LAMC2, HERC2P8, RP1-34L19.1, CRPPA, BCL2L15, AC156455.2, SLC35E3, CTD-2542C24.2, PRR19, MPV17L, FBLIM1, RDH13, ALS2CL, RP11-77H9.1, CRX, OPA3, DOCK8-AS1, RP3-499B10.3,
SLC26A8, PARD6G, TOGARAM2, NMNAT1, RP11-169L17.3, TMEM213, ACBD7, FUT2, AC005176.2, ACOXL, PCDHGA8, NCMAP, TINCR, MTND4P30, EFCAB11, DSC3, TMEM40, KRT6B, ZNF785, LA16C-431H6.6, PSPN, SLC51A, DISP2, SEC14L6, LAD1,
SOX15, TMEM192, OLA1P3, PDE4C, SAG, PDCD6IPP2, RP11-266L9.1, FAM9C, RP11-1348G14.1, C4orf36, RP11-648O15.1, RP11-339B9.1, XPNPEP3, KIAA2012, RP11-791G16.2, HYPK, RPL21P135, ATP1A4, PTGES3L, ZDHHC24, CAPN12, NUGGC, AC025335.1, CARD14, TBX6,
RP11-347C12.3, PAAF1, ZNF383, MARVELD2, DAND5, RP11-44D5.1, MPLKIP, ADAM29, RP11-1016B18.1, BNIP3P37, PDZD7, FAM153CP, ZNF891, GEMIN6, METTL2B, PPP1R13L, C9orf85, TRMT10B, RP11-617J18.1, GTF2IRD2, ZNF70, GSDMA, ZNF90P3, TOR1AIP2, PACRGL,
FBXO48, ZNF19, TRAF3IP2, RP11-551L14.4, ZNF774, CCL28, CABP4, IGHVII-30-43, LRRC57, GPR82, PLA2G4C, STMND1, SLC9A4, SPATA6L, CFAP74, AP005901.1, POLN, PCDHB1, CTD-2206N4.4, KRT75, RP11-809N15.3, KIF6, ZNF726, KCNJ5, LINC02210,
MED18, BCAS4, TMEM236, ZNF382, HINFP, RP11-346I3.2, CATSPER2, FAAP24, GGT6, SPACA6, PRRG4, RP5-859M6.1, ZNF169, RILPL1, C15orf40, NR1I3, RP11-286N22.8, U2AF1L4, ELOCP33, CASP16P, TAF8, RP11-570L14.1, RAET1E, LAMA3, RP11-390M11.1,
KCNA7, RHBG, FBXO36, SLC19A4P, PAQR7, HRH4, CIBAR1P2, RP11-153I24.5, VWA5B1, RP4-701O16.5, BCL2L14, LRMDA, FOXL2NB, RPS6KA5, AC111200.2, WDR93, ZNF527, CFAP221, RPLP0P2, AAMDC, TACSTD2, SPIRE2, OTUD6A, CLCA2, LHFPL5

Transcription factor: HES2 (hes family bHLH transcription factor 2)
